# anal atresia

Organism: Mus musculus
Source: Mouse Genome Informatics, Mammalian Phenotype annotations of single-gene genotypes

congenital absence of an anal opening due to the persistence of the epithelial plug (persistence of the anal membrane) or to complete absence of the anal canal

Genes whose perturbation gives this phenotype (17):
- Chtop (chromatin target of PRMT1): Chtop<tm1a(EUCOMM)Wtsi>/Chtop<tm1a(EUCOMM)Wtsi>
- Crim1 (cysteine rich transmembrane BMP regulator 1): Crim1<em1(IMPC)Wtsi>/Crim1<em1(IMPC)Wtsi>
- Dh (dominant hemimelia): Dh/Dh PMID:14444358
- Efnb2 (ephrin B2): Efnb2<tm1Henk>/Efnb2<tm1Henk> PMID:15223334
- Gli3 (GLI-Kruppel family member GLI3): Gli3<tm1Urt>/Gli3<tm1Urt> PMID:11978771
- Gt(ROSA)26Sor (gene trap ROSA 26, Philippe Soriano): Gt(ROSA)26Sor<tm3(tetO-EGFP,-RNAi:T)Bgh>/Gt(ROSA)26Sor PMID:22995555
- Ift172 (intraflagellar transport 172): Ift172<avc1>/Ift172<avc1> PMID:21653639
- Ltap1 (lipid transport auxiliary protein 1): 4933434E20Rik<tm1a(EUCOMM)Wtsi>/4933434E20Rik<tm1a(EUCOMM)Wtsi>
- Nog (noggin): Nog<tm1Amc>/Nog<tm1Amc> PMID:18028901
- Pcsk5 (proprotein convertase subtilisin/kexin type 5): Pcsk5<b2b585Clo>/Pcsk5<b2b585Clo>
- Ripk4 (receptor-interacting serine-threonine kinase 4): Ripk4<tm1Pmh>/Ripk4<tm1Pmh> PMID:12194825
- Sall1 (spalt like transcription factor 1): Sall1<tm1Mrau>/Sall1<tm1Mrau> PMID:12915476
- Sall4 (spalt like transcription factor 4): Sall4<tm1Brd>/Sall4<+> PMID:17216607
- Sfn (stratifin): Sfn<Er>/Sfn<Er> PMID:479550
- Shh (sonic hedgehog signaling molecule): Shh<tm1Amc>/Shh<tm1Amc> PMID:10821773
- srn (siren): srn/srn
- Wnt5a (WNT family member 5A): Wnt5a<tm1Amc>/Wnt5a<tm1Amc> PMID:19577771

Identifier: MP:0003130
Synonyms: atresia ani; imperforate anus; proctatresia
Parent terms: is a abnormal anal canal morphology
